oligodendroglioma
Homo sapiens, DisGeNET, curated associations

UMLS: C0028945
Class: Neoplastic Process

Associated genes (8):
- IDH2 (isocitrate dehydrogenase (NADP(+)) 2): score 0.60; CTD, ORPHANET; 8 papers
- IDH1 (isocitrate dehydrogenase (NADP(+)) 1): score 0.40; CTD; 1 papers
- POT1 (protection of telomeres 1): score 0.31; ORPHANET; 1 papers
- DTX1 (deltex E3 ubiquitin ligase 1): score 0.30; CTD; 1 papers
- GDNF (glial cell derived neurotrophic factor): score 0.30; CTD; 1 papers
- HES1 (hes family bHLH transcription factor 1): score 0.30; CTD; 1 papers
- HEY1 (hes related family bHLH transcription factor with YRPW motif 1): score 0.30; CTD; 1 papers
- GFOD3P (Gfo/Idh/MocA-like oxidoreductase domain containing 3, pseudogene): score 0.30; CTD; 1 papers
